familial pseudohyperkalemia
Homo sapiens, GenCC gene-disease validity submissions

Identifier: MONDO:0012204

Genes (1):
- ABCB6 (ATP binding cassette subfamily B member 6 (LAN blood group)): supportive (autosomal dominant, Orphanet) PMID:23180570 PMID:24947683; limited (autosomal dominant, PanelApp Australia) PMID:23180570
